# abnormal degeneration of whole organism

Organism: Xenopus tropicalis
Source: Xenbase phenotype annotations

Abnormal(ly) degeneration of whole organism (Temporary definition).

Genes whose perturbation gives this phenotype (1):
- cpsf4 (cleavage and polyadenylation specific factor 4): morpholino injection PMID:17112317

Identifier: XPO:0115510
